genital disc anterior/posterior pattern formation
Drosophila melanogaster, Gene Ontology annotations

The establishment, maintenance and elaboration of the anterior/posterior axis of the genital disc. An anterior and posterior compartment form in each of the three genital disc primoridia (the female genital disc primordium, the male genital disc primordium and the anal primordium).

Identifier: GO:0035224
Parent terms: is a anterior/posterior pattern specification, imaginal disc; is a genital disc pattern formation
Aspect: biological process
Evidence codes: IEP expression pattern

Genes annotated directly (8):
- abd-A (abdominal A): involved in, IEP PMID:8798147
- Abd-B (Abdominal B): involved in, IEP PMID:8798147
- hh (hedgehog): involved in, IEP PMID:8798147
- wg (wingless): involved in, IEP PMID:8798147
- ci (cubitus interruptus): involved in, IEP PMID:8798147
- cad (caudal): involved in, IEP PMID:8798147
- dpp (decapentaplegic): involved in, IEP PMID:8798147
- en (engrailed): involved in, IEP PMID:8798147
